# DESGLYMIDODRINE

Organism: Homo sapiens
Source: Probes & Drugs

Targets (5):
- ADRA1A (adrenoceptor alpha 1A): biochemical pActivity 5.15
- ADRA1B (adrenoceptor alpha 1B): biochemical pActivity 5.16
- ADRA1D (adrenoceptor alpha 1D): biochemical pActivity 5.77
- ADRA2A (adrenoceptor alpha 2A): biochemical pActivity 5.84
- ADRA2B (adrenoceptor alpha 2B): biochemical pActivity 5.73
